Organism: Homo sapiens
Source: Harmonizome dataset GeneRIF Biological Term Annotations
Set type: biological term
Association: gene-biological term associations from literature-supported statements describing functions of genes
Measurement: association by literature curation

Genes (45):
- GSTT1 (glutathione S-transferase theta 1)
- FGB (fibrinogen beta chain)
- HLA-G (major histocompatibility complex, class I, G)
- DLK1 (delta like non-canonical Notch ligand 1)
- MAD2L1 (mitotic arrest deficient 2 like 1)
- AHSP (alpha hemoglobin stabilizing protein)
- HBEGF (heparin binding EGF like growth factor)
- DNMT3L (DNA methyltransferase 3 like)
- HSP90AA1 (heat shock protein 90 alpha family class A member 1)
- HPSE2 (heparanase 2 (inactive))
- PLAGL1 (PLAG1 like zinc finger 1)
- HLA-DQB1 (major histocompatibility complex, class II, DQ beta 1)
- VEGFA (vascular endothelial growth factor A)
- HP (haptoglobin)
- MEST (mesoderm specific transcript)
- WNT5A (Wnt family member 5A)
- F7 (coagulation factor VII)
- F5 (coagulation factor V)
- PROM1 (prominin 1)
- HLA-DRB1 (major histocompatibility complex, class II, DR beta 1)
- PRM2 (protamine 2)
- EDNRA (endothelin receptor type A)
- BUB1 (BUB1 mitotic checkpoint serine/threonine kinase)
- SERPINE1 (serpin family E member 1)
- KHDC3L (KH domain containing 3 like, subcortical maternal complex member)
- SYCP3 (synaptonemal complex protein 3)
- CDKN1C (cyclin dependent kinase inhibitor 1C)
- PTX3 (pentraxin 3)
- F8 (coagulation factor VIII)
- CYP1A1 (cytochrome P450 family 1 subfamily A member 1)
- MTHFR (methylenetetrahydrofolate reductase)
- CYP17A1 (cytochrome P450 family 17 subfamily A member 1)
- IGF2 (insulin like growth factor 2)
- C4BPA (complement component 4 binding protein alpha)
- ACE (angiotensin I converting enzyme)
- CYP19A1 (cytochrome P450 family 19 subfamily A member 1)
- PGR (progesterone receptor)
- F2 (coagulation factor II, thrombin)
- HSPD1 (heat shock protein family D (Hsp60) member 1)
- MSH4 (mutS homolog 4)
- CTSE (cathepsin E)
- CCR5 (C-C motif chemokine receptor 5)
- L1TD1 (LINE1 type transposase domain containing 1)
- HPSE (heparanase)
- MEG3 (maternally expressed 3)

Set: miscarriages
